Organism: Mus musculus (genes given as human orthologs)
Source: Harmonizome dataset MPO Gene-Phenotype Associations
Set type: phenotype
Association: gene-phenotype associations from phenotyping studies of knockout mice
Measurement: association by various assays depending on phenotype

Genes (11):
LMX1B, LGR4, MSX2, FOXC1, FOXE3, COL4A1, PPP1R13L, FOXF2, BMP4, ZEB1, PAX6

Gene list: anterior iris synechia
Link: http://www.informatics.jax.org/searches/Phat.cgi?id=MP:0011481
